EMP1
Homo sapiens, miEAA, NPInter mature

microRNAs (31):
hsa-miR-185-3p, hsa-miR-4263, hsa-miR-762, hsa-miR-135a-5p, hsa-miR-3151-5p, hsa-miR-148a-3p, hsa-miR-124-3p, hsa-miR-424-3p, hsa-miR-4292, hsa-miR-629-3p, hsa-miR-3147, hsa-miR-152-3p, hsa-miR-1266-5p, hsa-miR-143-3p, hsa-miR-199a-3p, hsa-miR-548d-3p, hsa-miR-199b-3p, hsa-miR-200c-3p, hsa-miR-31-5p, hsa-miR-4302, hsa-miR-3150a-3p, hsa-miR-135b-3p, hsa-miR-429, hsa-miR-3127-5p, hsa-miR-296-3p,
hsa-miR-330-3p, hsa-miR-148b-3p, hsa-miR-3132, hsa-miR-517-5p, hsa-miR-138-1-3p, hsa-miR-512-3p
